# gossypol

Organism: Homo sapiens
Source: DSigDB
Evidence: text mining of abstracts

Genes named with it (4):
- BCL2 (BCL2 apoptosis regulator): PMID 20684596, 21229643, 22525702, 22711315, 21102482, 23907405
- BCL2L1 (BCL2 like 1): PMID 22931411, 22525702, 20360986, 20206602, 22411600, 23226540
- CASP3 (caspase 3): PMID 23201009, 22411600, 23708869, 22876131, 22170686
- MCL1 (MCL1 apoptosis regulator, BCL2 family member): PMID 22525702, 23907405, 21750559, 20633548, 24778183, 24703900
